Organism: Mus musculus
Source: miEAA, TransmiR Transcription factors precursor

microRNAs (594):
mmu-let-7a-2, mmu-let-7b, mmu-let-7c-2, mmu-let-7e, mmu-let-7f-2, mmu-let-7g, mmu-let-7i, mmu-mir-100, mmu-mir-101a, mmu-mir-101b, mmu-mir-101c, mmu-mir-103-1, mmu-mir-103-2, mmu-mir-106b, mmu-mir-107, mmu-mir-1190, mmu-mir-1191b, mmu-mir-1192, mmu-mir-1198, mmu-mir-12180, mmu-mir-12181, mmu-mir-12185, mmu-mir-12186, mmu-mir-12187, mmu-mir-12188,
mmu-mir-12191, mmu-mir-12192, mmu-mir-12193, mmu-mir-12194, mmu-mir-12196, mmu-mir-12197, mmu-mir-12198, mmu-mir-12201, mmu-mir-12202, mmu-mir-12205, mmu-mir-125a, mmu-mir-125b-1, mmu-mir-125b-2, mmu-mir-126a, mmu-mir-1271, mmu-mir-128-1, mmu-mir-129-2, mmu-mir-1291, mmu-mir-1306, mmu-mir-130a, mmu-mir-130b, mmu-mir-132, mmu-mir-133a-1, mmu-mir-133a-2, mmu-mir-139,
mmu-mir-140, mmu-mir-142a, mmu-mir-143, mmu-mir-145a, mmu-mir-146b, mmu-mir-147, mmu-mir-148a, mmu-mir-148b, mmu-mir-149, mmu-mir-150, mmu-mir-151, mmu-mir-153, mmu-mir-15a, mmu-mir-15b, mmu-mir-16-1, mmu-mir-16-2, mmu-mir-1668, mmu-mir-17, mmu-mir-181a-1, mmu-mir-181b-1, mmu-mir-1839, mmu-mir-1843a, mmu-mir-1843b, mmu-mir-185, mmu-mir-186,
mmu-mir-1892, mmu-mir-1893, mmu-mir-1894, mmu-mir-1896, mmu-mir-1898, mmu-mir-18a, mmu-mir-1902, mmu-mir-1903, mmu-mir-1904, mmu-mir-1905, mmu-mir-1907, mmu-mir-191, mmu-mir-1927, mmu-mir-1929, mmu-mir-1930, mmu-mir-1931, mmu-mir-1932, mmu-mir-1933, mmu-mir-1934, mmu-mir-1936, mmu-mir-1938, mmu-mir-193a, mmu-mir-1942, mmu-mir-1943, mmu-mir-1945,
mmu-mir-1946a, mmu-mir-1946b, mmu-mir-1947, mmu-mir-1948, mmu-mir-1949, mmu-mir-1950, mmu-mir-1951, mmu-mir-1955, mmu-mir-1956, mmu-mir-1958, mmu-mir-195a, mmu-mir-1960, mmu-mir-1962, mmu-mir-1963, mmu-mir-1964, mmu-mir-1967, mmu-mir-196a-1, mmu-mir-196b, mmu-mir-1970b, mmu-mir-1970c, mmu-mir-1981, mmu-mir-1982, mmu-mir-1983, mmu-mir-199a-1, mmu-mir-199a-2,
mmu-mir-199b, mmu-mir-19a, mmu-mir-19b-1, mmu-mir-1a-1, mmu-mir-1a-2, mmu-mir-1b, mmu-mir-207, mmu-mir-20a, mmu-mir-210, mmu-mir-212, mmu-mir-214, mmu-mir-219a-1, mmu-mir-219c, mmu-mir-21a, mmu-mir-22, mmu-mir-223, mmu-mir-23a, mmu-mir-23b, mmu-mir-24-1, mmu-mir-24-2, mmu-mir-25, mmu-mir-26a-2, mmu-mir-26b, mmu-mir-27a, mmu-mir-27b,
mmu-mir-2861, mmu-mir-28a, mmu-mir-290a, mmu-mir-291a, mmu-mir-291b, mmu-mir-292a, mmu-mir-293, mmu-mir-294, mmu-mir-295, mmu-mir-29a, mmu-mir-29b-1, mmu-mir-29b-2, mmu-mir-29c, mmu-mir-301a, mmu-mir-301b, mmu-mir-3057, mmu-mir-3058, mmu-mir-3060, mmu-mir-3061, mmu-mir-3062, mmu-mir-3064, mmu-mir-3066, mmu-mir-3068, mmu-mir-3069, mmu-mir-3074-2,
mmu-mir-3075, mmu-mir-3076, mmu-mir-3077, mmu-mir-3079, mmu-mir-3082, mmu-mir-3083b, mmu-mir-3084-1, mmu-mir-3084-2, mmu-mir-3086, mmu-mir-3087, mmu-mir-3088, mmu-mir-3089, mmu-mir-3091, mmu-mir-3092, mmu-mir-3094, mmu-mir-3095, mmu-mir-3097, mmu-mir-3098, mmu-mir-30c-1, mmu-mir-30d, mmu-mir-30e, mmu-mir-31, mmu-mir-3101, mmu-mir-3103, mmu-mir-3109,
mmu-mir-3112, mmu-mir-3113, mmu-mir-3154, mmu-mir-32, mmu-mir-320, mmu-mir-322, mmu-mir-324, mmu-mir-326, mmu-mir-33, mmu-mir-331, mmu-mir-338, mmu-mir-339, mmu-mir-340, mmu-mir-343, mmu-mir-345, mmu-mir-3473c, mmu-mir-3473d, mmu-mir-3473e, mmu-mir-3473f, mmu-mir-3473g, mmu-mir-3474, mmu-mir-351, mmu-mir-3535, mmu-mir-3547, mmu-mir-3569,
mmu-mir-3572, mmu-mir-3618, mmu-mir-378a, mmu-mir-3960, mmu-mir-3971, mmu-mir-423, mmu-mir-425, mmu-mir-466q, mmu-mir-484, mmu-mir-486a, mmu-mir-491, mmu-mir-497a, mmu-mir-497b, mmu-mir-503, mmu-mir-5046, mmu-mir-505, mmu-mir-5098, mmu-mir-5100, mmu-mir-5103, mmu-mir-5104b, mmu-mir-5107, mmu-mir-5112, mmu-mir-5113, mmu-mir-5114, mmu-mir-5116,
mmu-mir-5121, mmu-mir-5122, mmu-mir-5123, mmu-mir-5125, mmu-mir-5129, mmu-mir-5130, mmu-mir-5131, mmu-mir-5132, mmu-mir-5133, mmu-mir-5134, mmu-mir-5135, mmu-mir-5136, mmu-mir-546, mmu-mir-5615-1, mmu-mir-5616, mmu-mir-5618, mmu-mir-5619, mmu-mir-5620, mmu-mir-5621, mmu-mir-5622, mmu-mir-5623, mmu-mir-5624, mmu-mir-5625, mmu-mir-5627, mmu-mir-5710,
mmu-mir-574, mmu-mir-6236, mmu-mir-6345, mmu-mir-6353, mmu-mir-6359, mmu-mir-6366, mmu-mir-6367, mmu-mir-6371, mmu-mir-6374, mmu-mir-6376, mmu-mir-6387, mmu-mir-6391, mmu-mir-6392, mmu-mir-6394, mmu-mir-6399, mmu-mir-6400, mmu-mir-6402, mmu-mir-6403, mmu-mir-6406, mmu-mir-6407, mmu-mir-6418, mmu-mir-6516, mmu-mir-652, mmu-mir-6537, mmu-mir-6538,
mmu-mir-6539, mmu-mir-6541, mmu-mir-6546, mmu-mir-664, mmu-mir-671, mmu-mir-6715, mmu-mir-674, mmu-mir-6769b, mmu-mir-677, mmu-mir-678, mmu-mir-681, mmu-mir-686, mmu-mir-687, mmu-mir-688, mmu-mir-6897, mmu-mir-6898, mmu-mir-6899, mmu-mir-6900, mmu-mir-6901, mmu-mir-6902, mmu-mir-6904, mmu-mir-6905, mmu-mir-6907, mmu-mir-6908, mmu-mir-6909,
mmu-mir-6910, mmu-mir-6911, mmu-mir-6912, mmu-mir-6913, mmu-mir-6914, mmu-mir-6915, mmu-mir-6916, mmu-mir-6918, mmu-mir-6919, mmu-mir-692-2, mmu-mir-692-3, mmu-mir-6920, mmu-mir-6921, mmu-mir-6922, mmu-mir-6924, mmu-mir-6925, mmu-mir-6926, mmu-mir-6927, mmu-mir-6928, mmu-mir-6929, mmu-mir-693, mmu-mir-6930, mmu-mir-6931, mmu-mir-6932, mmu-mir-6933,
mmu-mir-6935, mmu-mir-6936, mmu-mir-6937, mmu-mir-6938, mmu-mir-6939, mmu-mir-694, mmu-mir-6940, mmu-mir-6942, mmu-mir-6943, mmu-mir-6944, mmu-mir-6945, mmu-mir-6946, mmu-mir-6947, mmu-mir-6948, mmu-mir-6949, mmu-mir-695, mmu-mir-6950, mmu-mir-6951, mmu-mir-6952, mmu-mir-6953, mmu-mir-6954, mmu-mir-6955, mmu-mir-6956, mmu-mir-6957, mmu-mir-6958,
mmu-mir-6959, mmu-mir-6960, mmu-mir-6961, mmu-mir-6962, mmu-mir-6963, mmu-mir-6964, mmu-mir-6965, mmu-mir-6966, mmu-mir-6967-1, mmu-mir-6967-2, mmu-mir-6968, mmu-mir-697, mmu-mir-6970, mmu-mir-6971, mmu-mir-6973a, mmu-mir-6974, mmu-mir-6975, mmu-mir-6976, mmu-mir-6977, mmu-mir-6979, mmu-mir-698, mmu-mir-6980, mmu-mir-6981, mmu-mir-6984, mmu-mir-6985,
mmu-mir-6986, mmu-mir-6987, mmu-mir-6988, mmu-mir-6989, mmu-mir-6990, mmu-mir-6991, mmu-mir-6992, mmu-mir-6993, mmu-mir-6994, mmu-mir-6995, mmu-mir-6996, mmu-mir-6997, mmu-mir-6998, mmu-mir-6999, mmu-mir-700, mmu-mir-7001, mmu-mir-7002, mmu-mir-7003, mmu-mir-7006, mmu-mir-7007, mmu-mir-7008, mmu-mir-7009, mmu-mir-701, mmu-mir-7011, mmu-mir-7012,
mmu-mir-7013, mmu-mir-7015, mmu-mir-7016, mmu-mir-7017, mmu-mir-7019, mmu-mir-702, mmu-mir-7020, mmu-mir-7021, mmu-mir-7022, mmu-mir-7023, mmu-mir-7024, mmu-mir-7025, mmu-mir-7026, mmu-mir-7027, mmu-mir-7028, mmu-mir-7029, mmu-mir-7030, mmu-mir-7031, mmu-mir-7033, mmu-mir-7034, mmu-mir-7035, mmu-mir-7036a, mmu-mir-7036b, mmu-mir-7037, mmu-mir-7038,
mmu-mir-7039, mmu-mir-704, mmu-mir-7040, mmu-mir-7041, mmu-mir-7042, mmu-mir-7043, mmu-mir-7045, mmu-mir-7046, mmu-mir-7047, mmu-mir-7048, mmu-mir-7049, mmu-mir-7050, mmu-mir-7051, mmu-mir-7052, mmu-mir-7053, mmu-mir-7054, mmu-mir-7055, mmu-mir-7057, mmu-mir-7058, mmu-mir-7059, mmu-mir-706, mmu-mir-7061, mmu-mir-7062, mmu-mir-7063, mmu-mir-7064,
mmu-mir-7065, mmu-mir-7067, mmu-mir-7068, mmu-mir-7069, mmu-mir-707, mmu-mir-7070, mmu-mir-7071, mmu-mir-7072, mmu-mir-7073, mmu-mir-7074, mmu-mir-7075, mmu-mir-7077, mmu-mir-7078, mmu-mir-7079, mmu-mir-708, mmu-mir-7081, mmu-mir-7082, mmu-mir-7083, mmu-mir-7084, mmu-mir-7085, mmu-mir-7087, mmu-mir-7088, mmu-mir-7089, mmu-mir-709, mmu-mir-7090,
mmu-mir-7091, mmu-mir-7092, mmu-mir-7115, mmu-mir-7116, mmu-mir-7117, mmu-mir-7119, mmu-mir-713, mmu-mir-718, mmu-mir-719, mmu-mir-721, mmu-mir-7212, mmu-mir-7213, mmu-mir-7219, mmu-mir-7227, mmu-mir-7231, mmu-mir-7233, mmu-mir-7235, mmu-mir-7237, mmu-mir-744, mmu-mir-7578, mmu-mir-760, mmu-mir-761, mmu-mir-762, mmu-mir-7646, mmu-mir-7647,
mmu-mir-7648, mmu-mir-7650, mmu-mir-7652, mmu-mir-7653, mmu-mir-7654, mmu-mir-7655, mmu-mir-7656, mmu-mir-7657, mmu-mir-7658, mmu-mir-7659, mmu-mir-7661, mmu-mir-7662, mmu-mir-7663, mmu-mir-7664, mmu-mir-7665, mmu-mir-7666, mmu-mir-7667, mmu-mir-7669, mmu-mir-7670, mmu-mir-7671, mmu-mir-7672, mmu-mir-7674, mmu-mir-7675, mmu-mir-7676-1, mmu-mir-7676-2,
mmu-mir-7677, mmu-mir-7678, mmu-mir-7681, mmu-mir-7682, mmu-mir-7687, mmu-mir-7688, mmu-mir-7a-1, mmu-mir-7a-2, mmu-mir-7b, mmu-mir-8090, mmu-mir-8092, mmu-mir-8093, mmu-mir-8094, mmu-mir-8095, mmu-mir-8096, mmu-mir-8097, mmu-mir-8098, mmu-mir-8100, mmu-mir-8101, mmu-mir-8102, mmu-mir-8103, mmu-mir-8104, mmu-mir-8105, mmu-mir-8106, mmu-mir-8107,
mmu-mir-8108, mmu-mir-8109, mmu-mir-8111, mmu-mir-8112, mmu-mir-8114, mmu-mir-8115, mmu-mir-8116, mmu-mir-8118, mmu-mir-8120, mmu-mir-872, mmu-mir-877, mmu-mir-879, mmu-mir-92a-1, mmu-mir-92b, mmu-mir-93, mmu-mir-9718, mmu-mir-9769, mmu-mir-98, mmu-mir-99b

microRNA set: Brd4
